Gene set: Coxsackievirus A2 full_polyprotein 1..2190
Species: Homo sapiens
Database: Enrichr library Virus-Host PPI P-HIPSTer 2020
Set type: human proteins that interact, or are predicted to interact, with a virus or viral protein
Resource: http://phipster.org/

Genes (86):
APP, ARHGEF4, ARRB2, ATM, ATP1B1, BAG3, BRCA1, C1S, CD55, CD8A, CDK2, CSMD3, CSNK2A1, CUL1, DAXX, DIAPH1, EGFR, ELAVL1, EP300, ESR1, EVL, EZR, FASLG, FBLN7, FLNA,
FN1, GRB2, GSK3B, HDAC1, HSPA5, ICAM1, ICAM4, ITGA4, JAK2, LILRB1, LILRB2, MASP2, MDM2, NMT1, NPM1, PAICS, PCNA, PEX3, PFAS, PKM, PLCG1, PSMC1, PSMC5, RAD23B, RB1,
RBL1, RBL2, SEZ6L, SEZ6L2, SFN, SIRT1, SMARCA2, SMARCA4, SMURF1, SQSTM1, SRC, SRPK2, STAT1, STAT3, SUMO2, SUSD4, TAP2, TAPBP, TARS1, TERF1, TERF2, TK1, TP53, TRIB3, TRIM28,
UBC, UBD, VARS1, VCAM1, VCP, YWHAB, YWHAE, YWHAG, YWHAH, YWHAQ, YWHAZ
